B-box, C-terminal
Homo sapiens, Harmonizome dataset InterPro Predicted Protein Domain Annotations

Link: https://www.ebi.ac.uk/interpro/entry/IPR003649
Set type: protein domain
Association: protein-protein domain associations by sequence similarity to domain signatures
Measurement: association by computational motif search

Genes (13):
- FSD1 (fibronectin type III and SPRY domain containing 1)
- MID1 (midline 1)
- MID2 (midline 2)
- TRIM2 (tripartite motif containing 2)
- TRIM23 (tripartite motif containing 23)
- TRIM24 (tripartite motif containing 24)
- TRIM28 (tripartite motif containing 28)
- TRIM3 (tripartite motif containing 3)
- TRIM33 (tripartite motif containing 33)
- TRIM37 (tripartite motif containing 37)
- TRIM66 (tripartite motif containing 66)
- TRIM67 (tripartite motif containing 67)
- TRIM9 (tripartite motif containing 9)
